Organism: Macaca mulatta
Source: Gene Ontology annotations
Aspect: molecular function
Evidence codes: IBA biological aspect of ancestor; IEA electronic annotation

Genes annotated directly (4):
- GGT1 (gamma-glutamyltransferase 1): enables, IBA; IEA
- LOC720345: enables, IBA; IEA
- GGT7 (gamma-glutamyltransferase 7): enables, IEA; IBA
- LOC700936: enables, IBA; IEA

GO term: glutathione gamma-glutamate hydrolase
Catalysis of the reaction: glutathione + H2O = L-cysteinylglycine + L-glutamate.
Identifier: GO:0036374
Synonyms: glutathione hydrolase activity
Parent terms: is a omega peptidase activity; is a threonine-type peptidase activity
